LMNB2 (Homo sapiens): relations recorded in curated interaction databases

LMNB2 interacts with ABCE1 (BioGRID) [PMID 25659154]; AFG2B (BioGRID) [PMID 33961781]; AKTIP (BioGRID) [PMID 27512140]; AMOT (BioGRID) [PMID 32296183]; AMOTL2 (IntAct/BioGRID) [PMID 32296183]; ANKRA2 (IntAct/BioGRID) [PMID 25752541]; ANKRD55 (BioGRID) [PMID 31620119]; ANLN (BioGRID) [PMID 31586073]; AR (BIND) [PMID 16137620]; ARHGAP27 (BioGRID) [PMID 26496610]; ARHGAP44 (BioGRID) [PMID 32203420]; ARHGEF1 (BioGRID) [PMID 32203420, 35831314]; ARHGEF5 (BioGRID) [PMID 32203420]; ARL6IP5 (BioGRID) [PMID 35271311]; ATF2 (BIND) [PMID 15546613]; B3GAT1 (BioGRID) [PMID 34079125]; BANF1 (BioGRID) [PMID 19759913]; BIRC3 (BioGRID) [PMID 30948266]; BLVRA (BIND) [PMID 16137620]; BMI1 (BioGRID) [PMID 26468281]; BRD4 (BioGRID) [PMID 31239290, 32416067]; CA8 (IntAct/BioGRID) [PMID 32296183]; CARM1 (BIND) [PMID 16137620]; CCDC120 (IntAct/BioGRID) [PMID 32296183]; CCDC8 (BioGRID) [PMID 24711643].
LMNB2 interacts with CCDC88B (IntAct/BioGRID) [PMID 32296183]; CCND1 (BioGRID) [PMID 21654808]; CCNF (BioGRID) [PMID 33729478]; CCNH (BioGRID) [PMID 33961781]; CDC37 (IntAct/BioGRID) [PMID 32296183]; CDC42 (BioGRID) [PMID 31871319]; CDC6 (BIND) [PMID 16109380]; CFTR (IntAct/BioGRID) [PMID 26618866, 31324722, 36012204]; CHMP4C (BioGRID) [PMID 31586073]; CIC (BioGRID) [PMID 29844126]; CIT (BioGRID) [PMID 31586073]; CLDN11 (BIND) [PMID 15924147]; CLEC4D (BioGRID) [PMID 34709727]; CLEC4E (BioGRID) [PMID 34709727]; CLUAP1 (BioGRID) [PMID 29615496]; COX15 (IntAct/BioGRID) [PMID 29128334]; CREBBP (BIND) [PMID 15829968]; CTNNB1 (BIND) [PMID 15829968]; CUL4A (BioGRID) [PMID 32235678]; CUL7 (BioGRID) [PMID 24711643]; DCPS (BioGRID) [PMID 29478914]; DDX28 (BioGRID) [PMID 33961781]; DDX51 (BioGRID) [PMID 33961781]; DDX59 (BioGRID) [PMID 33961781]; DEPDC1B (BioGRID) [PMID 32203420].
LMNB2 interacts with DHX40 (BioGRID) [PMID 33961781]; DIP2A (BioGRID) [PMID 33961781]; DLST (IntAct/BioGRID) [PMID 29128334]; DNAJB6 (BioGRID) [PMID 33957083]; DNAJC1 (BioGRID) [PMID 33957083]; DNAJC16 (BioGRID) [PMID 33957083]; DNAJC25 (BioGRID) [PMID 33957083]; DOCK8 (IntAct/BioGRID) [PMID 32203420]; DPP4 (BioGRID) [PMID 34709727]; DYNLT1 (BioGRID) [PMID 26344197]; E2F4 (BIND) [PMID 11799067, 15525513, 15782160]; EED (BioGRID) [PMID 24457600]; EFHC2 (IntAct/BioGRID) [PMID 32296183]; ELAVL1 (BioGRID) [PMID 19322201]; ELOVL5 (BioGRID) [PMID 34079125]; EMD (DIP/BioGRID) [PMID 21346760, 34079125]; ENG (IntAct/BioGRID) [PMID 31540324]; EP300 (BIND) [PMID 16137620]; ERCC2 (BioGRID) [PMID 33961781]; ESR2 (BioGRID) [PMID 29509190]; EZH2 (BioGRID) [PMID 36517590]; FANCD2 (BioGRID) [PMID 31180492]; FDXR (BioGRID) [PMID 33961781]; FH (IntAct/BioGRID) [PMID 32296183]; FKBP8 (BioGRID) [PMID 32877691].
LMNB2 interacts with FNDC3A (BioGRID) [PMID 32963011]; FNTA (BioGRID) [PMID 33961781]; FNTB (IntAct/BioGRID) [PMID 26186194, 28514442, 33961781]; FOXA3 (IntAct/BioGRID) [PMID 25609649]; FOXB1 (BioGRID) [PMID 25609649]; FOXL1 (IntAct/BioGRID) [PMID 25609649]; GAN (BioGRID) [PMID 26460568]; GOLGA2 (IntAct/BioGRID) [PMID 32296183]; GPR101 (IntAct/BioGRID) [PMID 30021884]; GPRASP2 (BioGRID) [PMID 24778252]; GTPBP2 (BioGRID) [PMID 33961781]; H4C1 (BioGRID) [PMID 30804502]; H4C11 (BioGRID) [PMID 30804502]; H4C12 (BioGRID) [PMID 30804502]; H4C13 (BioGRID) [PMID 30804502]; H4C14 (BioGRID) [PMID 30804502]; H4C15 (BioGRID) [PMID 30804502]; H4C16 (BioGRID) [PMID 30804502]; H4C2 (BioGRID) [PMID 30804502]; H4C3 (BioGRID) [PMID 30804502]; H4C4 (BioGRID) [PMID 30804502]; H4C5 (BioGRID) [PMID 30804502]; H4C6 (BioGRID) [PMID 30804502]; H4C8 (BioGRID) [PMID 30804502]; H4C9 (BioGRID) [PMID 30804502].
LMNB2 interacts with HARS2 (BioGRID) [PMID 33961781]; HERC2 (BioGRID) [PMID 25476789]; HMGA1 (BIND) [PMID 15924147]; HNRNPH1 (BioGRID) [PMID 26760575]; HSD17B11 (BioGRID) [PMID 34079125]; HSD3B7 (BioGRID) [PMID 34079125]; HYPK (BioGRID) [PMID 23272104]; IFITM1 (BioGRID) [PMID 34709727]; IFITM3 (BioGRID) [PMID 34709727]; ING5 (BioGRID) [PMID 33961781]; JUN (BIND/IntAct) [PMID 15546613, 25609649]; JUP (BioGRID) [PMID 35831314]; KAT5 (BIND) [PMID 15829968]; KCTD10 (BioGRID) [PMID 31280863]; KDM3B (IntAct/BioGRID) [PMID 26496610]; KIF14 (BioGRID) [PMID 31586073]; KIF20A (BioGRID) [PMID 31586073]; KIF23 (BioGRID) [PMID 31586073]; KLC2 (BioGRID) [PMID 35831314]; LEO1 (IntAct/BioGRID) [PMID 26496610]; LMBR1L (BioGRID) [PMID 31073040]; LMNA (IntAct/DIP/BioGRID) [PMID 21346760, 22412018, 24623722, 24981860, 26186194, 26524528 and 6 more]; LMNB1 (IntAct/DIP/BioGRID) [PMID 21346760, 24981860, 26524528, 30021884, 32296183, 33961781 and 2 more]; LNPK (BioGRID) [PMID 34079125]; LOXL2 (BioGRID) [PMID 31409639].
LMNB2 interacts with LRIF1 (BioGRID) [PMID 33961781]; LRRC59 (BioGRID) [PMID 34079125]; LRRK2 (IntAct) [PMID 23075850, 31046837]; LZTS1 (IntAct/BioGRID) [PMID 32296183]; MAP1LC3B (DIP) [PMID 26524528]; MAPK1 (BioGRID) [PMID 26344197]; MAPK3 (BioGRID) [PMID 26344197]; MAPRE1 (BioGRID) [PMID 35271311]; MAPT (IntAct) [PMID 35063084]; MBD3 (BIND) [PMID 14633992]; MCM5 (BIND) [PMID 16109380]; MCM7 (IntAct) [PMID 23764002]; MECP2 (BIND) [PMID 14633992]; MED1 (BIND) [PMID 16137620]; METTL3 (BioGRID) [PMID 33961781]; MFAP1 (IntAct/BioGRID) [PMID 32296183]; MID2 (IntAct/BioGRID) [PMID 32296183]; MKI67 (IntAct/BioGRID) [PMID 26949251]; MNAT1 (BioGRID) [PMID 33961781]; MTCH2 (BioGRID) [PMID 32877691]; MYC (BioGRID) [PMID 29467282, 36424410]; MYLK2 (IntAct/BioGRID) [PMID 31980649]; NAE1 (BioGRID) [PMID 35831314]; NCOA1 (BIND) [PMID 16137620]; NCOA2 (BIND) [PMID 16137620].
LMNB2 interacts with NCOA3 (BIND) [PMID 16137620]; NOP10 (BioGRID) [PMID 35271311]; NSUN2 (BioGRID) [PMID 33961781]; NSUN5 (BioGRID) [PMID 33961781]; NTRK1 (BioGRID) [PMID 25921289]; NUPR1 (BioGRID) [PMID 32780723]; OBSL1 (BioGRID) [PMID 24711643]; ORC1 (BIND) [PMID 16109380]; ORC2 (BIND) [PMID 15910003, 16109380]; ORC4 (BIND) [PMID 16109380]; OVOL1 (IntAct/BioGRID) [PMID 32296183]; PALB2 (BioGRID) [PMID 33961781]; PAN2 (BioGRID) [PMID 23398456]; PDE6D (IntAct/BioGRID) [PMID 30257685, 33961781]; PEX6 (BioGRID) [PMID 33961781]; PHC3 (IntAct/BioGRID) [PMID 27705803]; PIBF1 (BioGRID) [PMID 32296183]; PINK1 (BioGRID) [PMID 31300519]; PLEKHA4 (BioGRID) [PMID 31091453]; PLEKHG3 (BioGRID) [PMID 32203420]; POLA2 (BioGRID) [PMID 33961781]; POLR2A (BIND) [PMID 15899964]; POU6F2 (IntAct/BioGRID) [PMID 32296183]; PPP1R13B (IntAct/BioGRID) [PMID 32296183]; PRC1 (BioGRID) [PMID 31586073].
LMNB2 interacts with PRKCD (HPRD) [PMID 1939065]; PRKDC (DIP) [PMID 21346760]; PRKN (BioGRID) [PMID 35256949, 35509820]; PRNP (IntAct/BioGRID) [PMID 29791485]; PTPN1 (BioGRID) [PMID 32877691]; RAC1 (BioGRID) [PMID 31871319]; RAC2 (BioGRID) [PMID 31871319]; RAC3 (BioGRID) [PMID 31871319]; RANBP9 (BioGRID) [PMID 35833506]; RBL2 (BIND) [PMID 15525513]; RCHY1 (BioGRID) [PMID 34091597]; RECQL4 (BioGRID) [PMID 29229926]; REXO5 (BioGRID) [PMID 33961781]; RFXANK (IntAct/BioGRID) [PMID 25752541]; RHEB (BioGRID) [PMID 33961781]; RHOA (BioGRID) [PMID 31871319]; RHOC (BioGRID) [PMID 31871319]; RHOD (BioGRID) [PMID 31871319]; RHOF (BioGRID) [PMID 31871319]; RHOG (BioGRID) [PMID 31871319]; RHOH (BioGRID) [PMID 31871319]; RHOJ (BioGRID) [PMID 31871319]; RND2 (BioGRID) [PMID 31871319]; RNF113A (BioGRID) [PMID 35819319]; RNF123 (BioGRID) [PMID 29676528].
LMNB2 interacts with RNF2 (BioGRID) [PMID 24457600]; RNF4 (BioGRID) [PMID 29180619]; RPN1 (BioGRID) [PMID 34079125]; RPN2 (BioGRID) [PMID 34079125]; RTEL1 (BioGRID) [PMID 33961781]; RUVBL1 (BIND) [PMID 15829968]; SDHA (IntAct/BioGRID) [PMID 29128334]; SEC61B (BioGRID) [PMID 34079125]; SEC62 (BioGRID) [PMID 34079125]; SEC63 (BioGRID) [PMID 33957083]; SERPINB13 (BIND) [PMID 15829968]; SFI1 (IntAct/BioGRID) [PMID 30021884]; SIRT7 (BioGRID) [PMID 22586326]; SLC25A46 (BioGRID) [PMID 32877691]; SLFN11 (BioGRID) [PMID 33536335]; SOD1 (IntAct/BioGRID) [PMID 29128334]; SOX2 (BioGRID) [PMID 34732716]; SOX4 (BioGRID) [PMID 25969425]; SP1 (BIND) [PMID 15838506]; SPOP (BioGRID) [PMID 33961781]; SPTBN1 (BioGRID) [PMID 35831314]; SSR1 (BioGRID) [PMID 34079125]; ST7 (BioGRID) [PMID 29395067]; STAU1 (BioGRID) [PMID 30948266]; STIP1 (BioGRID) [PMID 33239621].
LMNB2 interacts with SUZ12 (BioGRID) [PMID 24457600]; SVIL (BioGRID) [PMID 20309963]; TAF1 (BIND) [PMID 15899964, 15988478]; TBP (BIND) [PMID 16137620]; TFIP11 (IntAct/BioGRID) [PMID 32296183]; THAP1 (IntAct/BioGRID) [PMID 32296183]; TMPO (BioGRID) [PMID 9490046, 34079125]; TMPRSS11B (BioGRID) [PMID 34709727]; TMPRSS2 (BioGRID) [PMID 34709727]; TMT1A (BioGRID) [PMID 34079125]; TOP2A (BioGRID) [PMID 35271311]; TOP3B (BioGRID) [PMID 34709727, 35748872]; TP53 (BIND) [PMID 16009130]; TP53BP2 (BioGRID) [PMID 32296183]; TP73 (BIND) [PMID 15893728]; TRIM25 (BioGRID) [PMID 29117863]; TRIM27 (IntAct/BioGRID) [PMID 32296183]; TRIM67 (BioGRID) [PMID 36215168]; TRIP6 (BioGRID) [PMID 35831314]; TRMT2B (BioGRID) [PMID 33961781]; TRNAU1AP (BioGRID) [PMID 26186194]; TSEN15 (BioGRID) [PMID 33961781]; TSGA10IP (IntAct/BioGRID) [PMID 32296183]; TSR3 (BioGRID) [PMID 33961781]; TUBB8 (BioGRID) [PMID 33961781].
LMNB2 interacts with TUBG1 (IntAct/BioGRID) [PMID 26496610]; UBE2M (BioGRID) [PMID 28581483]; USP14 (BioGRID) [PMID 30425250]; USP2 (IntAct/BioGRID) [PMID 32296183]; VCP (BioGRID) [PMID 23383273]; VDAC1 (IntAct/BioGRID) [PMID 29128334]; VIRMA (BioGRID) [PMID 29507755]; WASHC3 (IntAct/BioGRID) [PMID 32296183]; WDR5 (BioGRID) [PMID 33022573]; XRCC4 (BioGRID) [PMID 33961781]; XRCC5 (BIND) [PMID 15910003]; YY1 (IntAct) [PMID 23531880]; ZBTB3 (IntAct/BioGRID) [PMID 30021884]; ZC2HC1C (IntAct/BioGRID) [PMID 32296183]; ZC3H18 (BioGRID) [PMID 29298432]; ZFHX3 (IntAct/BioGRID) [PMID 32296183]; ZNF598 (BioGRID) [PMID 28685749]; ZRANB1 (BioGRID) [PMID 35944360].